# e2

Organism: Homo sapiens
Source: Harmonizome dataset Phosphosite Textmining Biological Term Annotations
Set type: biological term
Association: protein-biological term associations by occurrence of biological term in abstracts of publications describing phosphosite on protein
Measurement: association by text-mining

Genes (79):
- ACE (angiotensin I converting enzyme)
- AKT1 (AKT serine/threonine kinase 1)
- AKTIP (AKT interacting protein)
- ALOX5 (arachidonate 5-lipoxygenase)
- AQP2 (aquaporin 2)
- BAD (BCL2 associated agonist of cell death)
- BCKDHA (branched chain keto acid dehydrogenase E1 subunit alpha)
- BCKDK (branched chain keto acid dehydrogenase kinase)
- CAMK2A (calcium/calmodulin dependent protein kinase II alpha)
- CBLB (Cbl proto-oncogene B)
- CBLC (Cbl proto-oncogene C)
- CCNE2 (cyclin E2)
- CDC34 (cell division cycle 34, ubiquitin conjugating enzyme)
- CDK1 (cyclin dependent kinase 1)
- CEBPB (CCAAT enhancer binding protein beta)
- CHEK1 (checkpoint kinase 1)
- CHRM2 (cholinergic receptor muscarinic 2)
- CREB1 (cAMP responsive element binding protein 1)
- CTNNB1 (catenin beta 1)
- CYP19A1 (cytochrome P450 family 19 subfamily A member 1)
- EIF2AK2 (eukaryotic translation initiation factor 2 alpha kinase 2)
- ELAVL1 (ELAV like RNA binding protein 1)
- ELK1 (ETS transcription factor ELK1)
- ERBB2 (erb-b2 receptor tyrosine kinase 2)
- ESR1 (estrogen receptor 1)
- ESR2 (estrogen receptor 2)
- EZR (ezrin)
- GRIA1 (glutamate ionotropic receptor AMPA type subunit 1)
- GRIN2B (glutamate ionotropic receptor NMDA type subunit 2B)
- GSK3B (glycogen synthase kinase 3 beta)
- GTF2IRD1 (GTF2I repeat domain containing 1)
- H2AX (H2A.X variant histone)
- H3C1 (H3 clustered histone 1)
- IRS1 (insulin receptor substrate 1)
- KCNE3 (potassium voltage-gated channel subfamily E regulatory subunit 3)
- KCNK2 (potassium two pore domain channel subfamily K member 2)
- KRT8 (keratin 8)
- MAP3K11 (mitogen-activated protein kinase kinase kinase 11)
- MAP3K5 (mitogen-activated protein kinase kinase kinase 5)
- MAP3K7 (mitogen-activated protein kinase kinase kinase 7)
- MAP4K1 (mitogen-activated protein kinase kinase kinase kinase 1)
- MAPK1 (mitogen-activated protein kinase 1)
- MAPK14 (mitogen-activated protein kinase 14)
- MAPK3 (mitogen-activated protein kinase 3)
- MAPK8 (mitogen-activated protein kinase 8)
- MAPK9 (mitogen-activated protein kinase 9)
- MITF (melanocyte inducing transcription factor)
- MSN (moesin)
- NFKB2 (nuclear factor kappa B subunit 2)
- NFKBIA (NFKB inhibitor alpha)
- NOS3 (nitric oxide synthase 3)
- NPM1 (nucleophosmin 1)
- PDHA1 (pyruvate dehydrogenase E1 subunit alpha 1)
- PELP1 (proline, glutamate and leucine rich protein 1)
- PITPNB (phosphatidylinositol transfer protein beta)
- PLN (phospholamban)
- PNPLA8 (patatin like domain 8, phospholipase A2)
- PTGER4 (prostaglandin E receptor 4)
- PTK2 (protein tyrosine kinase 2)
- PTPN7 (protein tyrosine phosphatase non-receptor type 7)
- RAF1 (Raf-1 proto-oncogene, serine/threonine kinase)
- RALGAPA2 (Ral GTPase activating protein catalytic subunit alpha 2)
- RB1 (RB transcriptional corepressor 1)
- RELA (RELA proto-oncogene, NF-kB subunit)
- SGK3 (serum/glucocorticoid regulated kinase family member 3)
- SLC23A2 (solute carrier family 23 member 2)
- SP1 (Sp1 transcription factor)
- SRC (SRC proto-oncogene, non-receptor tyrosine kinase)
- STAT5A (signal transducer and activator of transcription 5A)
- STAT5B (signal transducer and activator of transcription 5B)
- STMN1 (stathmin 1)
- SYN1 (synapsin I)
- TOPBP1 (DNA topoisomerase II binding protein 1)
- TOPORS (TOP1 binding arginine/serine rich protein, E3 ubiquitin ligase)
- TP53 (tumor protein p53)
- UBE2R2 (ubiquitin conjugating enzyme E2 R2)
- UGT2B7 (UDP glucuronosyltransferase family 2 member B7)
- WASF1 (WASP family member 1)
- WWOX (WW domain containing oxidoreductase)
